# KMS21BM

Organism: Homo sapiens
Source: Harmonizome dataset CCLE Cell Line Gene Expression Profiles
Set type: cell line
Association: gene-cell line associations by differential expression of gene across cell lines
Measurement: gene expression by microarray

cell line derived from haematopoietic_and_lymphoid_tissue (Cancer Cell Line Encyclopedia)

High expression (802):
TKTL1 MZB1 SOHLH1 CCR10 DERL3 LINC02145 ODF4 MGAT3 HSP90B1 INSL6 MSR1 DCAF4L2 MLC1 PUS3 ASB16 MAEL LOC100505711 FAM186B GTPBP3 MRGPRX1 CALHM1 B4GALT3 TTC13 H4C7 OR51I2
GLT8D1 TNFRSF10A-DT GHDC SSR2 SEMA4A TXNDC15 SERPINF1 MGAT2 MFSD11 ZNF296 UBA5 BUD23 SPCS3 MYDGF BTG2 DAP3 CYP2U1 FKBP2 LILRB4 GPATCH4 UFC1 STT3A CARMIL1 DCPS ERP29
SEC61A1 IL16 IFNAR2 PACSIN1 PDIA2 LCA5L SRPRA LARP1B IGLV3-10 CCSAP CDC42BPG IGHD ZNF233 MRPL34 SPCS1 SEC24A TMEM208 H2AC8 SPAG4 ACOD1 ANKRD53 TEX19 RNF122 KDELR1 NXPE3
H2BC8 TRIM40 TUBG2 SLC35F2 ETFDH TAF4B JSRP1 LOC339352 KLHL6 LEFTY2 CETN1 TMED9 H1-6 LINC02860 NLRP7 RBM46 AFAP1-AS1 IKZF3 TEDDM1 BMP8B FCRL5 PWRN1 LAX1 PDIA6 RRH
CTSO DDOST LRWD1 DIPK1A ACACB DERL2 KISS1R BMP8A ERAP1 RPN1 DENND6B SRPK3 LOC145694 CD320 USP38 POLR3B H4C5 FKBP11 C16orf95 CHST12 C6orf52 SLC30A1 POGLUT1 FAM174C UTP3
H1-2 SHISAL2A LOC442028 CD7 PRKAG3 CFAP47 PRDM5 IL5 FMR1NB LINC00494 CYP11B1 H3C4 WNT10B SELPLG LOC441601 SAR1B TENT5C WNT10A IL10RA NOCT SLC38A5 UMODL1-AS1 MAGEC3 SRP19 HERPUD1
PPP1R2 ZP4 RNF17 TFB2M QPCTL HOMER3 LILRB5 DENND2C TRAPPC4 LILRA5 MIB2 TNFRSF17 CASP10 AA06 ERLEC1 MRPL53 ANKDD1A UBE2G1 SACS-AS1 SLC35F4 AMPD1 ENAM NFE2L3 ESPNL NCLN
USO1 UBE4A TMEM184C IZUMO4 RETREG3 TSPYL6 RRBP1 H4C8 SEL1L LINC00304 DDX49 FES PDK1 LZTFL1 INTS12 LINC01618 SIL1 ISCU EMC7 PIK3IP1 DNAJC1 OR2B6 DCAF4L1 EPRS1 UBQLNL
SULF2 CACNG6 ATF6 CD38 TOR3A VWCE RPN2 RAB35 IGHV1-2 FTCD CPNE5 PRAMEF12 MYH6 MTDH FDXACB1 C20orf202 GARIN2 GRWD1 IRGC H2AC17 IGLL3P ATP13A1 LOC100652931 FOXRED1 NDUFAF3
GRK6 OR3A1 ANAPC5 FCMR KTI12 ORAI2 ITM2C ANTKMT CIMIP1 PABPC4 IBSP LCN8 LELP1 HSH2D ZBP1 ARMC2 TSIX KCNA3 MCL1 P2RX5 PRDM1 ALG5 LIME1 VSTM4 MANF
CCDC63 SLAMF7 EDEM3 TATDN3 USP2 KHK OR8D2 SF3B2 GCM1 TMOD4 B3GAT3 CFAP92 SPESP1 LGMN CHRM3 PRKD2 TMED5 LINC00485 SLC6A18 TFDP3 DNASE2 ZBTB7C-AS2 ZNF394 MED11 CDV3
TXNDC11 DNAH8 PLAAT2 TMEM218 TMEM120B NACA2 EDF1 GUSBP11 TERT PVT1 BBIP1 MR1 EAF2 PEX16 NECTIN1 KCNA2 SCAMP3 ABHD14A UFSP2 NOAZFP STARD5 OR2B3 TMCO1 PRM1 CD28
CA13 LOC253573 TMEM225 ST3GAL6 MGC15885 HCRTR1 MAGEA4 VN1R5 CSNK1A1P1 LINC02961 SH2B2 MAN1A2 TNN CATSPERE PHTF1 OR10A4 GFER SLC22A31 RPL10L DPM3 SLC25A20 KRTAP4-6 ARHGAP30 EPHA6 IFI30
RAB30 ZGPAT CLPTM1L BCKDHA C20orf173 TMA16 FLACC1 MYOZ1 MEI1 FICD PIH1D1 RASIP1 PP2D1 CKLF EIF2B1 CSN1S1 SLC22A9 GNAT2 IL27RA PREB CABP2 TMEM175 ZNHIT2 IFNAR1 SNHG14
CIDEA JCHAIN ACTN3 EXOSC5 TMEM258 CHID1 ASTN1 LOC100506713 ACSBG2 MOBP H2AC4 SSX1 PPIB SERP1 TIMM17A INPP4A CALN1 B3GALT1 DEFA4 CFAP53 SDC1 ZNF675 LOC100288123 APOBEC3B NEK1
SSR1 DEFB119 LOC149373 CLEC2L PHYHD1 SYVN1 ZNF217 UBA52 NAGPA LMAN1 MYH7 IGLV5-45 SLC25A42 TEKT1 LINC00475 ZBTB40 EIF2D HINFP JPH3 IL12RB1 PSMA8 GALK2 CA10 MYBPC2 WDR93
PSMB6 KIR3DL2 ST6GALNAC4 LBX1 SWT1 MAP10 ZNF717 SPATA12 RGS8 MYOC TTC17 CORIN SRPRB LOC100505727 LEAP2 LRRC39 OXSM NAA11 LOC388882 TIMM8B PLAC8L1 GLMP MANEA TDRD9 NPRL2
CST9L TMEM143 PAQR6 LOC727924 NDUFAF1 KRT78 GAGE1 MRPS21 EIF2AK3 FSTL4 MYBBP1A CTC1 MOV10L1 PLA2G2D SNX18 C9orf163 COMMD3 RNF148 SLC25A45 P2RX1 ADAMTS12 CABLES1 OR5P3 DXO CFAP68
FAM217A SEC24D DNAJB9 FAS-AS1 TICAM1 DDN ALDH8A1 OTUD4 EBAG9 CDR1 CISD2 IGLV6-57 CCDC174 HMGB4 ACSF3 FCN1 KIF2B LSMEM2 TXNL1 SSR4 CCDC172 KRTCAP2 RIOX2 PHF24 LOC100133461
DNAJC5G CLN6 FREM3 BTN2A2 CDH15 HYOU1 ELL2 LY9 SLC50A1 LINC00161 SLITRK2 NHEG1 JMJD4 PLPP5 SFMBT2 LIMD1 NCSTN ATP5F1A HESX1 XIRP1 MTRR TBCC DRC9 GPRC5D CTAG2
OSTC LOC646762 ITGB7 TEX44 PDIA4 TAS2R16 UQCC4 H2BC9 LAIR2 PRMT1 NIPA2 USP16 WDR45 CNTN5 WFS1 RAPGEF4 SSMEM1 ZNF707 MRPL54 SLC30A8 GML SEC23B GABRA1 DPPA4 P4HB
SMOC1 OR2C3 IGF1 COPE C8B LOC400794 RAB36 H2BC6 GLCCI1 PAGE1 GAR1 TMPRSS11B VPS11 DSCR8 MAN1A1 DPYSL4 OR8G2P CSDC2 PGR SDE2 UCHL5 AQP8 CA3 ALG2 FAM170A
THAP5 HDDC3 H2AC16 TRAV8-6 ADORA2A KRT76 SKAP1 GNLY NANOS2 CD300LG EIF4ENIF1 PPP3CA SPEM1 ISG20 CAMK1D ZBTB38 C6orf89 ZNF407 FAM194C SLC6A13 COPZ1 C11orf71 LINGO3 NLRP12 GHRH
CYP21A2 SLC39A8 TEX55 NLRP11 ECE2 SLC25A46 SMIM21 SLC30A5 CCR3 IL2RG AVPR1A PCSK7 NAV2-AS4 SLC25A44 TPPP2 PHF2P1 LAMTOR2 IL32 NLRP4 GPR6 NLRP1 YY1AP1 RPL4 WFDC6 GEMIN7
GPLD1 LCORL GPHB5 H2AC15 PPP3CA-DT OR5E1P STUM PQBP1 LOC100507403 RPUSD4 NCR1 SPATA24 SSX3 ZNF79 SPATA31D1 SRM NRXN1 TRPV3 MOB3A PEX12 COG2 OR6B1 GABRG1 PCBP1-AS1 CCDC110
ASB2 FRMD1 OR52D1 SDF2L1 CCDC32 ERN1 ANO8 H2BC7 ZNRD2 LOC100130872 NACA4P LMNTD1 ZBTB21 RAB24 TNFRSF10A ITGAL POU2AF1 PNMA3 CD300A SLC5A5 MCEE SELENOK WIPI1 LAG3 LINC00308
LILRB3 POMK PGM5 CPEB4 CNPY2 ZDBF2 GYPA TAPBPL SHANK2-AS3 SEC11C GAB1 CYP2A13 ADAM22 UFL1 ABCE1 CD3E EMC10 NEUROG3 ZNF652 YBEY OPTC FNDC3B TPTE CRNN ZFP36
SRRM5 GPATCH2 ASB15 SMOC2 LOC100505853 PCOLCE2 MIXL1 NUDT22 PRDM15 EIF3G TGM7 GPR132 TCP10L MRPL48 CABP4 HAP1 SLCO6A1 SMCHD1 UGT2B17 RNF113A UTP25 IRF4 MIR497HG CXCR3 SLC6A5
SDAD1 PPARGC1A NDUFS2 PIM2 GP1BA TNFRSF10D GALNT2 LCE1B ADGRG5 DNAJC25 GPBAR1 MEIG1 FGF22 KRT73 ACP2 CYTIP GABRR2 SIRAL1 UBXN8 DNAJC3 PDE12 PIGM C6orf62 OR4N4 CCDC57
LINC01547 SPANXA2-OT1 RASSF5 POLR1B COL18A1-AS1 DPY19L2 ICAM4 ELL SULT1A2 CR2 SDF4 TRAF3IP3 SLC25A4 TAS2R1 LOC148413 XIST SLC22A1 LOC100506272 WHRN EEF2 MINDY1 C6orf120 SLC13A4 APLNR H2BC10
GCN1 UBE2J1 TMEM213 GIN1 APOBEC3G CTSS LOC574538 MAN2A1 ZNF778 NPFFR2 OAZ3 CCR9 SLC16A14 MUC15 BMP6 LNP1 LINC00323 POLR3D AGBL3 PCDHB1 SMDT1 MICOS13 TSEN15 ADAMTS20 LOC340074
COL4A3 LGI2 DNAAF1 TTI2 SACM1L COX18 SFXN4 SETD7 CLYBL TDRD1 IGHV1-46 SPHAR DNAAF2 FBH1 UBIAD1 ZC3H11D EXD1 CNDP1 TRAM1L1 KRT82 TMEM232 RETNLB TUBA3C PTH2 ELMOD2
DPAGT1 CUL1

Low expression (244):
VAPB, RLIM, DNAJC5, CNEP1R1, ZMYM1, OSBPL2, ACTG1, ARL6IP1, SLC2A2, YTHDF1, PPP4R1, SS18L1, LOC100652972, RABGAP1, STX16, ST13, MED15, PKN3, MSRB2, TULP3, CFDP1, MOSPD3, USP11, FOXJ2, RGL2,
MAP4K4, TENT4B, FAM131A, CDCA7, MRGBP, UBE2R2, ZCCHC2, CCHCR1, SPECC1L, RTN4, SLC30A4, SPIN1, ZNF77, PACSIN2, BMX, TPD52L2, MAGED2, DCTN1, PLSCR1, MFHAS1, ZFYVE16, IL18R1, VMA22, TCFL5, FUCA2,
BRWD3, PSMA7, ERCC6L2, WSB1, PHC2, B3GLCT, HSP90AA1, FHIP2A, ADCY9, TUG1, CTNNBIP1, CHD3, MAGEF1, AHCYL1, HPRT1, LPCAT3, WNK1, ANKLE2, SDCBP, SLC2A4RG, TGIF1, MLF2, CCDC77, TESK1, ZNF768,
ACER3, PANK1, BAZ2B, FTH1, LEMD2, KIF18A, FAM234A, MOV10, IMPA2, ZNF609, MAPK1, LRP11, PKN2, MARCKSL1, LOC100506731, ZNF552, ZFP41, SNX24, LRRC42, SAYSD1, TDRD7, CDK2AP1, PJA1, VEZF1, GID8,
TMEM245, VPS41, PTMS, DNMBP, KATNBL1, LIMA1, NDE1, ZNF436, PARP9, NAXD, DEK, TTLL5, APAF1, AURKA, TPM1, GBX2, MCU, C19orf44, ZBED8, UNC79, CTPS2, IGSF1, ZRANB1, TMEM250, POFUT4,
MMD, CABLES2, SAV1, TLCD3A, VTI1B, ANLN, MTA3, RTF2, BAHCC1, NF1, EIF2AK2, DTX3L, IGF2BP3, STOM, TAF4, MSANTD3, ZNF629, RBCK1, ZNF362, CACUL1, KLHDC1, FUT2BP, DPY19L4, TMEM237, WASF2,
BBS2, USP24, DENND5A, TTC14, RAB11A, CTTNBP2NL, COTL1, RAC1, RAB22A, RELL2, EPB41L5, OSBPL1A, UBE2L3, CLCN5, MIR205, BTBD10, CDK19, AGO4, PPDPF, RPGR, CEP55, NUB1, CALM2, JADE3, SNX9,
SLC46A2, TTC8, ERCC6L, PSRC1, CIT, CFAP36, UCKL1, HK1, ZDHHC6, ARMC8, BRD3, SFXN3, DUSP1, LOC100507311, CD99, BOD1, NUP93, NEDD4L, TFCP2, CRKL, HACE1, SLC25A1, AGR3, AP3M2, BCL7C,
DHRS7, WSB2, HIF1AN, PTPN12, LYSMD2, SMCO4, MORF4L2, GPN3, PPME1, GATAD1, ANKMY2, FAM110A, PRMT2, PAX4, WDR44, BMPR1A, PDE3A, RTL6, ECT2, PPIL4, ITGA2B, UBTD2, RNFT1, SLC44A2, SPTLC1,
TGFBR1, DIDO1, BCAR1, TUBB2A, LRRC1, AAMDC, GPSM2, RAD51AP1, FOXM1, POGLUT3, CCL24, NCAPD2, KIF4A, ITFG2, HSPA1A, REV1, COL6A6, MECP2, TMEM17
